Set: ATRX
Species: Homo sapiens
Database: Harmonizome dataset Pathway Commons Protein-Protein Interactions
Description: alpha thalassemia/mental retardation syndrome X-linked. The protein encoded by this gene contains an ATPase/helicase domain, and thus it belongs to the SWI/SNF family of chromatin remodeling proteins. This protein is found to undergo cell cycle-dependent phosphorylation, which regulates its nuclear matrix and chromatin association, and suggests its involvement in the gene regulation at interphase and chromosomal segregation in mitosis. Mutations in this gene are associated with an X-linked mental retardation (XLMR) syndrome most often accompanied by alpha-thalassemia (ATRX) syndrome. These mutations have been shown to cause diverse changes in the pattern of DNA methylation, which may provide a link between chromatin remodeling, DNA methylation, and gene expression in developmental processes. Multiple alternatively spliced transcript variants encoding distinct isoforms have been reported. [provided by RefSeq, Aug 2013] (NCBI Entrez Gene Database, 546)
Link: http://www.ncbi.nlm.nih.gov/gene/546
Set type: interacting protein
Association: protein-protein associations from low-throughput or high-throughput protein-protein interaction data
Measurement: association by data aggregation

Genes (565):
HNRNPR, EXOSC10, CLP1, BUB1B, BTAF1, SMC4, ACTL6A, PLEC, H4C6, CALM1, EFTUD2, SMARCB1, EXOC5, ARHGEF2, COPS6, HNRNPAB, HDLBP, BCL7C, PSMC5, PSMC3, SFPQ, THOC2, CHD1L, DNM2, STAG1,
NEK1, IPO5, MYO15B, ACIN1, MRE11, NCOR2, DMAP1, PSMD1, PLK1, DDX42, U2SURP, KPNA2, ARFGEF2, CCT4, SRP19, METTL13, DDX1, SMARCC1, AQR, HSPA12A, NBN, TWF1, RFC2, PURA, RPS18,
EHD4, EIF4A2, IQGAP1, FEN1, EIF4G2, CHD8, ACTR2, INTS12, KPNA1, SRSF2, SUPV3L1, CPSF7, ATR, HNRNPA2B1, RPL12, GULP1, TTK, SEPTIN9, PLRG1, DNAJA1, RANBP2, RPS19, MORF4L2, H2BC13, UBE2N,
PPP2R1B, DDX39B, XPO6, PARP4, RCOR1, RBMX, PICALM, SRP54, SUGT1, HLTF, RBM15, YBX3, UBE2Q1, INTS13, CCNB1, MED4, ARHGEF1, NACC1, TAF9, XRCC5, SSRP1, EIF3L, KIF27, RNF2, BCLAF1,
PARVB, MLKL, MAP2K2, RUVBL2, GATAD2B, ETV6, RUVBL1, HNRNPD, PSMD12, SRP68, OLA1, PAXIP1, PKP3, EPPK1, POLD1, MAD1L1, CHEK1, SRSF3, PCBP2, RPL7A, TRIP13, VIM, SYNCRIP, COPB2, ILF2,
CAND1, CHD3, SRSF5, RAD1, CDKN2AIP, SEH1L, CDK12, TUBGCP2, KPNB1, G3BP2, KTI12, ENAH, RBM4, UBA5, CCT2, PSMD11, NOLC1, MAP2K3, GNA14, SMC1A, COPS5, U2AF1, HBS1L, HSP90AA1, TUFM,
RBBP5, SHOC2, SMC3, COPA, ARAP1, APBB1IP, AHNAK, TCP1, CSTF3, RANGAP1, SUMO2, RPL22, PRPF6, BUB1, DPF2, RPL31, NDC80, SF3B3, PDLIM7, CCNT1, RPS14, EXOC7, WDR33, WDR5, TUBB,
SF3A1, SMCHD1, FUBP1, CCT5, FANCI, RPL4, AURKB, COPS3, ELAVL1, CDC23, SMN2, MAGED2, KIF21A, KDM1A, SF3B2, MTA2, GTPBP4, ACTB, CKAP5, RPL8, RBM14, CHERP, CCT6A, DDX46, PUM2,
LRRC47, SQSTM1, ORC3, DHX8, HNRNPC, ANLN, MDN1, EIF4A1, NUP155, TUBA3E, USP39, NIBAN2, API5, MAP2K7, DYNC1LI2, RAD18, HNRNPA3, EZH2, SUMO3, UPF1, RPL36, SRSF6, HSP90B1, ANAPC1, DCTN2,
GTF3C3, NUDC, SF3A3, SRSF1, HSP90AB1, NIPBL, COPG2, TRIM28, PSMC4, TBL1XR1, IK, VASP, BCAS2, SRRM1, DOCK1, MYH9, ORC2, OXSR1, RIOK1, CNOT1, NELFB, PSMD3, XRCC6, ZNF326, HIRA,
H3C2, RAD9A, RAE1, AP1B1, ACTR1A, YTHDC2, ILK, DDX3X, PSMC2, LMNA, SMARCD1, PCNA, RPS25, FASN, NR2C2, HNRNPF, EXOC2, KIF2C, KIFBP, MATR3, NELFCD, DSP, U2AF2, PARVA, SPTAN1,
SNRNP200, EEFSEC, BUB3, PTBP1, BAZ1A, SND1, ROCK2, PNN, CAPZA1, AURKA, CPSF4, KMT2D, COPG1, CPSF1, ZNF638, ILF3, CUL1, PFKP, HSPB1, ABCF1, RALY, PPP1CA, EIF3E, NUP37, SEC31B,
DHX15, BRD8, ARID1A, SMARCC2, NCAPG, H2BC21, FYTTD1, HSPA5, HNRNPH1, NUCLEOLIN, TRIP12, TLN1, TUBB4B, TUBA4A, AFG2A, SRRM2, FUS, SNRPB2, SNW1, RPS6KA4, SEC23B, SNRPD3, NSUN5, CHD7, CCSER2,
POLR2A, NONO, FERMT1, POGZ, CBX5, HNRNPM, PBRM1, RTCB, HELLS, SMARCA2, MLH1, SRSF11, POLE, GEMIN4, DYNC1H1, DNM1L, EXOC4, NFIC, PFKM, CDC73, BLM, PRPF8, HNRNPU, HDAC4, EPS8L2,
RPL19, EIF2S3, TOX4, NCAPH, CDK3, RPL13, RPA1, BABAM1, RIF1, GCN1, SRSF7, UBE2M, SNUPN, DIAPH1, HSPD1, TARDBP, EIF2S2, SCYL2, ATM, RPLP0, SMARCA5, TSG101, SMC2, H3C15, LUC7L2,
PSMD13, SNRNP70, TUBGCP3, PPP2R1A, PTPN4, LDLRAP1, MSH2, CPNE3, PSMC6, INTS3, SYMPK, TUBB1, DDX41, H1-2, RFC3, ABCF3, ETF1, SF3B4, EIF2S1, ADNP, CSE1L, ZNF512B, PIK3R4, SHROOM3, WRN,
H3-3A, NCAPD2, PCF11, EIF5B, MSH6, CEP126, PRPF40A, PML, WDR18, ARCN1, HSPA8, DDX21, LRRC40, EXOC1, EIF3H, BRIX1, ANXA7, USP48, EXOC3, CCT7, CDC5L, SPTBN1, SMARCAD1, DIAPH3, RBM39,
HNRNPK, EIF4A3, POLR1C, DIDO1, DDX39A, SUPT16H, RBBP7, UCHL5, BZW2, PAK4, CPSF2, RING1, DAXX, AP3B1, GATAD2A, RBM10, MBD3, PKN2, INTS1, RFC4, HDAC2, GTF2I, TP53, YY1, EBNA1BP2,
XRN2, RPL3, TUBB3, DDX19A, ATN1, CDK1, SVIL, RFC5, GTF3C4, HNRNPA0, CCT3, DDX23, SMARCE1, SEPTIN7, PSMD2, TUBG1, SF3B1, GSDME, SETX, RBM45, CCT8, DEPDC7, DDX5, NSF, DDX17,
UBC, KHDRBS1, RPS3, EIF3I, HTATSF1, THRAP3, MORF4L1, WAPL, EHD1, SNRNP40, GTF3C2, THOC1, VPS33B, CTTN, AFG2B, TRAP1, KIF4A, SART1, ARF4, PHGDH, NCOR1, PTN, COPB1, IPO9, PRKAG1,
DNAJC13, ARF5, RACGAP1, PAK1, DHX9, LRWD1, NUF2, UNC45A, PWP1, PABPN1, PABPC1, PSMC1, FIP1L1, TAF12, BZW1, SRP72, CTNNA1, TAOK1, CHD4, NR2F6, PRPF19, GSPT1, PDCD6IP, TIAL1, TMPO,
DRG1, PUF60, DCTN1, CDC27, MVP, CAPG, CPSF3, CSK, CDK9, UBL4A, TRUB1, DDX19B, ZBED1, EIF3G, RAD50, HDAC1, VRK1, RAD21, UPF2, FHOD1, DOCK2, HNRNPA1, EEF1A1, RAD51, WIZ,
LIMS1, EXOSC6, RPS6KB2, RPL23A, CDC16, PELP1, POLR2E, NR2F2, H2AC4, PRKDC, GTF3C1, KIF11, HIP1R, NUP153, RBM17
